STXBP4
Homo sapiens, Enrichr library BioPlex 2017

Set type: proteins that physically interact with the named protein or belong to its complex
Resource: http://bioplex.hms.harvard.edu/

Genes (18):
PALS1, CDR2, PTPN14, SUSD6, TMEM171, ARRDC3, CCDC120, PRRG4, MBIP, PLK1, WDTC1, VPS28, FNDC11, RGS2, LDLRAD4, ERP44, PMF1, ENTREP1
